Gene set: Ulcer Of Esophagus
Species: Homo sapiens
Database: Harmonizome dataset DisGeNET Gene-Disease Associations
Link: https://www.disgenet.org/browser/0/1/0/C0151970
Set type: disease
Association: gene-disease associations curated from genetic association studies
Measurement: genetic association by data aggregation from genome-wide association and other genetic association studies

Genes (13):
- ASCC1 (activating signal cointegrator 1 complex subunit 1)
- CTHRC1 (collagen triple helix repeat containing 1)
- DSP (desmoplakin)
- FAS (Fas cell surface death receptor)
- HGF (hepatocyte growth factor)
- HIF1A (hypoxia inducible factor 1 subunit alpha)
- JUP (junction plakoglobin)
- MSR1 (macrophage scavenger receptor 1)
- PLA2G4A (phospholipase A2 group IVA)
- PTGER2 (prostaglandin E receptor 2)
- SPAG11A (sperm associated antigen 11A)
- SPAG11B (sperm associated antigen 11B)
- VEGFA (vascular endothelial growth factor A)
